microRNA set: ACAGCCC
Species: Homo sapiens
Database: miEAA, miRBase Seed family mature

microRNAs (1):
hsa-miR-6856-3p
